Phenotype: sensitive to valproic acid (part 1 of 3)
Species: Schizosaccharomyces pombe
Database: PomBase single-locus phenotype annotations
Description: A phenotype observed in the vegetative growth phase of the life cycle in which cells show increased sensitivity to valproic acid. Cells stop growing (and may die) at a concentration of valproic acid that allows wild type cells to grow.
Identifier: FYPO:0000115
Synonyms: hypersensitive to valproic acid; sensitive to valproic acid during vegetative growth
Parent terms: is a increased sensitivity to chemical during vegetative growth

Genes whose perturbation gives this phenotype (877):
- ubp8: ubp8delta (deletion, cell growth assay) PMID:37787768
- coq10: coq10delta (deletion, cell growth assay) PMID:37787768
- snf5: snf5delta (deletion, cell growth assay) PMID:37787768
- bun62 (WD repeat-containing protein): bun62delta (deletion, cell growth assay) PMID:23861937
- irc6 (recombination protein Irc6): irc6delta (deletion, cell growth assay) PMID:23861937
- SPOM_SPBC1703.13C: mir1delta (deletion, cell growth assay) PMID:37787768
- nem1: nem1delta (deletion, cell growth assay) PMID:37787768
- otu2: otu2delta (deletion, cell growth assay) PMID:37787768
- vps1301 (lipid transfer protein): vps1301delta (deletion, cell growth assay) PMID:37787768
- deg1: deg1delta (deletion, cell growth assay) PMID:37787768; deg1delta (deletion, cell growth assay) PMID:23861937
- rps1602 (40S ribosomal protein uS9): rps1602delta (deletion, cell growth assay) PMID:37787768
- SPOM_SPAC11D3.01C: SPAC11D3.01cdelta (deletion, cell growth assay) PMID:37787768
- scs7 (sphingolipid alpha-hydroxylase): scs7delta (deletion, cell growth assay) PMID:37787768; scs7delta (deletion, cell growth assay) PMID:23861937
- qcr8: qcr8delta (deletion, cell growth assay) PMID:37787768
- isu1: isu1delta (deletion, cell growth assay) PMID:37787768
- ubp14: ubp14delta (deletion, cell growth assay) PMID:23861937
- apn2: apn2delta (deletion, cell growth assay) PMID:37787768
- mmp2: mmp2delta (deletion, cell growth assay) PMID:37787768
- tpp2 (tripeptidyl-peptidase II Tpp2): tpp2delta (deletion, cell growth assay) PMID:37787768
- cki2: cki2delta (deletion, cell growth assay) PMID:37787768
- pre9 (proteasome core particle subunit alpha 3): pre9delta (deletion, cell growth assay) PMID:37787768
- emp46: emp43delta (deletion, cell growth assay) PMID:37787768; emp43delta (deletion, cell growth assay) PMID:41203586
- pab2: pab2delta (deletion, cell growth assay) PMID:23861937; pab2delta (deletion, cell growth assay) PMID:37787768
- ecm29: ecm29delta (deletion, cell growth assay) PMID:23861937
- tsc1: tsc1delta (deletion, cell growth assay) PMID:23861937
- eki1 (choline kinase): eki1delta (deletion, cell growth assay) PMID:37787768
- rpm2: rpm2delta (deletion, cell growth assay) PMID:37787768
- tup11: tup11delta (deletion, cell growth assay) PMID:23861937
- cox4: cox4delta (deletion, cell growth assay) PMID:37787768
- SPOM_SPAP27G11.14C: SPAP27G11.14cdelta (deletion, cell growth assay) PMID:37787768
- arg6: arg6delta (deletion, cell growth assay) PMID:37787768
- met11 (methylenetetrahydrofolate reductase Met11): met11delta (deletion, cell growth assay) PMID:37787768
- mam1: mam1delta (deletion, cell growth assay) PMID:23861937
- rpl1902: rpl1902delta (deletion, cell growth assay) PMID:37787768
- asl1 (O-glucosyl hydrolase Asl1): asl1delta (deletion, cell growth assay) PMID:37787768
- yam8: yam8delta (deletion, cell growth assay) PMID:37787768
- pmt3: pmt3delta (deletion, cell growth assay) PMID:37787768
- plb3: plb3delta (deletion, cell growth assay) PMID:37787768
- pmp31: pmp31delta (deletion, cell growth assay) PMID:37787768
- reb1: reb1delta (deletion, cell growth assay) PMID:34984977; reb1delta (deletion, cell viability assay) PMID:34984977
- rqh1: rqh1delta (deletion, cell growth assay) PMID:37787768
- rho2: rho2delta (deletion, cell viability assay) PMID:34984977
- knh2: knh2delta (deletion, cell growth assay) PMID:37787768
- cyp9: cyp9delta (deletion, cell growth assay) PMID:37787768
- pro2: pro2delta (deletion, cell growth assay) PMID:37787768
- uge1: uge1delta (deletion, cell growth assay) PMID:37787768
- SPOM_SPAC13C5.05C: SPAC13C5.05cdelta (deletion, cell growth assay) PMID:37787768
- inh1: inh1delta (deletion, cell growth assay) PMID:37787768
- pex5: pex5delta (deletion, cell growth assay) PMID:37787768
- pex1: pex1delta (deletion, cell growth assay) PMID:37787768
- SPOM_SPBC21.03C: SPBC21.03cdelta (deletion, cell growth assay) PMID:34984977; SPBC21.03cdelta (deletion, cell viability assay) PMID:34984977
- vps66: vps66delta (deletion, cell growth assay) PMID:37787768
- SPOM_SPAC1705.02: SPAC1705.02delta (deletion, cell growth assay) PMID:23861937
- SPOM_SPNCRNA.989: SPNCRNA.989delta (deletion, cell viability assay) PMID:34984977
- gos1: gos1delta (deletion, cell growth assay) PMID:37787768
- meu29: meu29delta (deletion, cell growth assay) PMID:37787768
- tif512: tif512delta (deletion, cell growth assay) PMID:37787768
- rsa1: rsa1delta (deletion, cell growth assay) PMID:37787768
- gsk3: gsk3delta (deletion, cell growth assay) PMID:34984977
- cys2: cys2delta (deletion, cell growth assay) PMID:37787768; cys2delta (deletion, cell growth assay) PMID:23861937
- hsp104 (heat shock protein Hsp104): hsp104delta (deletion, cell growth assay) PMID:34984977; hsp104delta (deletion, cell viability assay) PMID:34984977; hsp104delta (deletion, cell growth assay) PMID:23861937
- ppn1: ppn1delta (deletion, cell growth assay) PMID:37787768; ppn1delta (deletion, cell growth assay) PMID:23861937
- mpn1: mpn1delta (deletion, cell growth assay) PMID:23861937
- hom6 (homoserine dehydrogenase): hom6delta (deletion, cell growth assay) PMID:37787768
- SPOM_SPBC1773.12 (transcription factor): SPBC1773.12delta (deletion, cell growth assay) PMID:23861937
- mms19: mms19delta (deletion, cell growth assay) PMID:23861937
- idh1: idh1delta (deletion, cell growth assay) PMID:37787768
- spo9: spo9delta (deletion, cell growth assay) PMID:37787768
- sep1: sep1delta (deletion, cell growth assay) PMID:37787768
- cox5: cox5delta (deletion, cell growth assay) PMID:37787768
- tra1 (SAGA complex, phosphatidylinositol pseudokinase subunit Tra1): tra1delta (deletion, cell growth assay) PMID:37787768
- gma12: gma12delta (deletion, cell growth assay) PMID:37787768
- SPOM_SPAC824.09C: age1delta (deletion, cell growth assay) PMID:37787768
- wwm3 (protein wwm3): wwm3delta (deletion, cell growth assay) PMID:23861937
- mug8: mug8delta (deletion, cell growth assay) PMID:37787768
- gtr1 (Gtr1/RagA G protein Gtr1): gtr1delta (deletion, cell growth assay) PMID:37787768
- pmk1: pmk1delta (deletion, cell growth assay) PMID:37787768; pmk1delta (deletion, cell growth assay) PMID:23861937
- but2: but2delta (deletion, cell growth assay) PMID:37787768
- uap1: uap1delta (deletion, cell growth assay) PMID:37787768
- mss116: mss116delta (deletion, cell growth assay) PMID:37787768
- vas2: vas2-1 (partial_amino_acid_deletion, Not assayed or wild type, cell growth assay) PMID:19624755; vas2delta (deletion, cell growth assay) PMID:19624755
- SPOM_SPAC24H6.08: SPAC24H6.08delta (deletion, cell growth assay) PMID:37787768
- uba2: uba2delta (deletion, cell growth assay) PMID:37787768
- ips1: ips1delta (deletion, cell growth assay) PMID:37787768; ips1delta (deletion, cell growth assay) PMID:23861937
- ste20: ste20delta (deletion, cell growth assay) PMID:23861937
- rad24: rad24delta (deletion, cell growth assay) PMID:23861937
- SPOM_SPAP8A3.07C: aro3delta (deletion, cell growth assay) PMID:37787768
- SPOM_SPAC3G6.05: mpv17delta (deletion, cell growth assay) PMID:34984977
- coa3: coa3delta (deletion, cell growth assay) PMID:37787768
- thi4: thi4delta (deletion, cell growth assay) PMID:37787768
- cho1 (phosphatidyl-N-dimethylethanolamine N-methyltransferase): cho1delta (deletion, cell growth assay) PMID:37787768
- apq12: apq12delta (deletion, cell growth assay) PMID:37787768
- mme1: mme1delta (deletion, cell growth assay) PMID:37787768
- coq4: coq4delta (deletion, cell growth assay) PMID:37787768; coq4delta (deletion, cell growth assay) PMID:23861937
- nhm1: nhm1delta (deletion, cell growth assay) PMID:37787768
- cwf14: cwf14delta (deletion, cell growth assay) PMID:37787768
- mfs3: mfs3delta (deletion, cell growth assay) PMID:37787768
- met10: met10delta (deletion, cell growth assay) PMID:37787768
- snt2: snt2delta (deletion, cell growth assay) PMID:37787768
- rad50: rad50delta (deletion, cell growth assay) PMID:37787768
- rga5: rga5delta (deletion, cell growth assay) PMID:37787768
- mug37: mug37delta (deletion, cell growth assay) PMID:37787768
- arp6 (Swr1 actin-like protein Arp6): arp6delta (deletion, cell growth assay) PMID:37787768
- emi5 (succinate dehydrogenase subunit Emi5): sdh5delta (deletion, cell growth assay) PMID:37787768
- ivn1: ivn1delta (deletion, cell growth assay) PMID:37787768; ivn1delta (deletion, cell growth assay) PMID:23861937
- acp1: acp1delta (deletion, cell growth assay) PMID:37787768
- swd1: swd1delta (deletion, cell growth assay) PMID:37787768
- gem1 (ERMES complex GTPase subunit Gem1): gem1delta (deletion, cell growth assay) PMID:37787768
- prt1: prt1delta (deletion, cell growth assay) PMID:37787768
- wdr7: wdr7delta (deletion, cell viability assay) PMID:34984977; wdr7delta (deletion, cell growth assay) PMID:37787768
- atp25: atp25delta (deletion, cell growth assay) PMID:37787768
- pan1: pan1delta (deletion, cell growth assay) PMID:37787768
- rcd1: rcd1delta (deletion, cell growth assay) PMID:23861937
- pus7: pus7delta (deletion, cell growth assay) PMID:37787768
- SPOM_SPCC553.12C: SPCC553.12cdelta (deletion, cell growth assay) PMID:37787768
- rga8: rga8delta (deletion, cell growth assay) PMID:37787768
- itt1: itt1delta (deletion, cell growth assay) PMID:37787768
- imt3: imt3delta (deletion, cell growth assay) PMID:37787768
- vps45: vps45-v1 (amino_acid_mutation, Not assayed or wild type, cell growth assay) PMID:17287531; vps45delta (deletion, cell growth assay) PMID:23861937; vps45delta (deletion, cell growth assay) PMID:37787768; 1 more
- erd1: erd1delta (deletion, cell growth assay) PMID:23861937
- atp14: atp14delta (deletion, cell growth assay) PMID:23861937
- swc5: swc5delta (deletion, cell growth assay) PMID:37787768
- gcs1: gcs1delta (deletion, cell growth assay) PMID:37787768
- gpp74: gpp74delta (deletion, cell growth assay) PMID:37787768
- yip3 (Rab GTPase-binding protein): yip3delta (deletion, cell growth assay) PMID:37787768
- sod2: sod2delta (deletion, cell growth assay) PMID:37787768
- hxk1: hxk1delta (deletion, cell growth assay) PMID:34984977
- sey1 (GTP-binding protein Sey1): sey1delta (deletion, cell growth assay) PMID:37787768
- acp2: acp2delta (deletion, cell growth assay) PMID:37787768
- rhp14: rhp14delta (deletion, cell growth assay) PMID:37787768
- liz1 (plasma membrane pantothenate transmembrane transporter Liz1): liz1delta (deletion, cell growth assay) PMID:37787768
- his1: his1delta (deletion, cell growth assay) PMID:37787768
- cox12: cox12delta (deletion, cell growth assay) PMID:37787768
- prf1: prf1delta (deletion, cell growth assay) PMID:37787768
- pex19: pex19delta (deletion, cell growth assay) PMID:37787768
- lys3: lys3delta (deletion, cell growth assay) PMID:37787768
- dnf2: dnf2delta (deletion, cell growth assay) PMID:37787768
- srb10: srb10delta (deletion, cell growth assay) PMID:23861937
- bdc1: bdc1delta (deletion, cell growth assay) PMID:37787768; bdc1delta (deletion, cell growth assay) PMID:23861937
- mga2: mga2delta (deletion, cell growth assay) PMID:37787768
- SPOM_SPAC4G8.08: mrs4delta (deletion, cell growth assay) PMID:23861937
- rpl2002: rpl2002delta (deletion, cell growth assay) PMID:37787768
- agn1: agn1delta (deletion, cell growth assay) PMID:37787768
- SPOM_SPBPB2B2.14C: SPBPB2B2.14cdelta (deletion, cell growth assay) PMID:23861937
- nap1: nap1delta (deletion, cell growth assay) PMID:23861937
- acb1: acb1delta (deletion, cell growth assay) PMID:37787768
- gld1: gld1delta (deletion, cell growth assay) PMID:34984977
- dis2 (type 1 serine/threonine-protein phosphatase catalytic subunit Dis2): dis2delta (deletion, cell growth assay) PMID:37787768
- spn4: spn4delta (deletion, cell growth assay) PMID:37787768
- pre6: pre6delta (deletion, cell growth assay) PMID:37787768
- ubp16: ubp16delta (deletion, cell growth assay) PMID:37787768
- SPOM_SPAC186.07C: SPAC186.07cdelta (deletion, cell growth assay) PMID:37787768
- vip1: vip1delta (deletion, cell growth assay) PMID:37787768
- trx2: trx2delta (deletion, cell growth assay) PMID:37787768
- ptc4: ptc4delta (deletion, cell growth assay) PMID:37787768
- alm1: alm1delta (deletion, cell growth assay) PMID:37787768
- flx1: flx1delta (deletion, cell growth assay) PMID:37787768
- nem2 (protein phosphatase regulator Nem2): nem2delta (deletion, cell growth assay) PMID:37787768
- sdg1: sdg1delta (deletion, cell growth assay) PMID:37787768
- rgp1: rgp1delta (deletion, cell growth assay) PMID:37787768; rgp1delta (deletion, cell growth assay) PMID:23861937
- omh6: omh6delta (deletion, cell growth assay) PMID:37787768
- dhm1: dhm1delta (deletion, cell growth assay) PMID:37787768
- ent3 (ENTH/VHS domain-containing protein Ent3): ent3delta (deletion, cell growth assay) PMID:37787768
- fep1: fep1delta (deletion, cell growth assay) PMID:37787768
- mtx1: mtx1delta (deletion, cell growth assay) PMID:37787768
- cyt1: cyt1delta (deletion, cell growth assay) PMID:37787768
- yta12: yta12delta (deletion, cell growth assay) PMID:37787768
- SPOM_SPBC1271.10C: SPBC1271.10cdelta (deletion, cell growth assay) PMID:23861937
- tim21: tim21delta (deletion, cell growth assay) PMID:23861937
- SPOM_SPBC1604.03C: SPBC1604.03cdelta (deletion, cell growth assay) PMID:37787768
- SPNCRNA.5040: SPNCRNA.5040delta (deletion, cell growth assay) PMID:34984977
- csc3: csc3delta (deletion, cell growth assay) PMID:37787768
- spt6: spt6delta (deletion, cell growth assay) PMID:37787768
- sim3: sim3delta (deletion, cell growth assay) PMID:37787768
- grx5: grx5delta (deletion, cell growth assay) PMID:37787768
- cbf11: cbf11delta (deletion, cell growth assay) PMID:37787768
- tho3: tho3delta (deletion, cell growth assay) PMID:37787768
- pan3: pan3delta (deletion, cell growth assay) PMID:37787768
- trs8502: trs8502delta (deletion, cell growth assay) PMID:37787768
- rlc1: rlc1delta (deletion, cell growth assay) PMID:37787768
- pxl1: pxl1delta (deletion, cell growth assay) PMID:37787768; pxl1delta (deletion, cell growth assay) PMID:23861937
- ubi3: ubi3delta (deletion, cell growth assay) PMID:37787768
- sec6102: ssh1delta (deletion, cell growth assay) PMID:37787768
- sst6: sst6delta (deletion, cell growth assay) PMID:37787768
- ies6: ies6delta (deletion, cell growth assay) PMID:37787768
- gsa1: gsa1delta (deletion, cell growth assay) PMID:37787768
- nif1: nif1delta (deletion, cell growth assay) PMID:37787768
- dad2: dad2delta (deletion, cell growth assay) PMID:34984977; dad2delta (deletion, cell viability assay) PMID:34984977; dad2delta (deletion, cell growth assay) PMID:37787768
- exo70: exo70delta (deletion, cell growth assay) PMID:37787768
- ypt7: ypt7delta (deletion, cell growth assay) PMID:37787768
- atp3: atp3delta (deletion, cell growth assay) PMID:37787768
- ath1: ath1delta (deletion, cell growth assay) PMID:37787768
- tls1: tls1delta (deletion, cell growth assay) PMID:37787768
- git11: git11delta (deletion, cell growth assay) PMID:37787768
- csn4: csn4delta (deletion, cell growth assay) PMID:37787768
- vps25: vps25delta (deletion, cell growth assay) PMID:37787768
- alg14: alg14delta (deletion, cell growth assay) PMID:37787768
- meu22: meu22delta (deletion, cell growth assay) PMID:37787768
- pck1: pck1delta (deletion, cell growth assay) PMID:37787768
- tvp23: tvp23delta (deletion, cell growth assay) PMID:37787768
- acl1: acl1delta (deletion, cell growth assay) PMID:37787768
- ppr7 (PPR repeat-containing protein Ppr7): ppr7delta (deletion, cell growth assay) PMID:37787768
- pfd5: pfd5delta (deletion, cell growth assay) PMID:37787768
- rps1101: rps1101delta (deletion, cell growth assay) PMID:37787768
- lys2: lys2delta (deletion, cell growth assay) PMID:37787768
- aut12 (autophagy associated protein Aut12): mon1delta (deletion, cell growth assay) PMID:34984977; mon1delta (deletion, cell viability assay) PMID:34984977; mon1delta (deletion, cell growth assay) PMID:37787768
- erp2: erp2delta (deletion, cell growth assay) PMID:37787768
- mag2: mag2delta (deletion, cell growth assay) PMID:37787768
- hac1: hac1delta (deletion, cell growth assay) PMID:37787768
- rep2: rep2delta (deletion, cell growth assay) PMID:37787768
- SPOM_SPAC1805.16C: SPAC1805.16cdelta (deletion, cell growth assay) PMID:37787768; SPAC1805.16cdelta (deletion, cell growth assay) PMID:23861937
- put2: put2delta (deletion, cell growth assay) PMID:37787768
- rad51: rad51delta (deletion, cell growth assay) PMID:37787768
- SPOM_SPAC22A12.14C: SPAC22A12.14cdelta (deletion, cell growth assay) PMID:34984977
- fhl1: fhl1delta (deletion, cell growth assay) PMID:37787768
- SPOM_SPBC1861.05: SPBC1861.05delta (deletion, cell growth assay) PMID:37787768
- ysp2: ysp2delta (deletion, cell growth assay) PMID:37787768
- erp5: erp5delta (deletion, cell growth assay) PMID:37787768
- hst4: hst4delta (deletion, cell growth assay) PMID:37787768
- sur2: sur2delta (deletion, cell growth assay) PMID:37787768
- hmt2: hmt2delta (deletion, cell growth assay) PMID:23861937; hmt2delta (deletion, cell growth assay) PMID:37787768
- ppr3 (PPR repeat-containing protein Ppr3): ppr3delta (deletion, cell growth assay) PMID:37787768
- cis4: cis4delta (deletion, cell growth assay) PMID:37787768
- bag101: bag101delta (deletion, cell growth assay) PMID:37787768
- set1: set1delta (deletion, cell growth assay) PMID:37787768
- ndi1 (NADH dehydrogenase): ndi1delta (deletion, cell growth assay) PMID:37787768
- hal4: hal4delta (deletion, cell growth assay) PMID:37787768
- dad3: dad3delta (deletion, cell growth assay) PMID:37787768
- rps2302: rps2302delta (deletion, cell growth assay) PMID:37787768
- rps23: rps23delta (deletion, cell growth assay) PMID:37787768
- spc2: spc2delta (deletion, cell growth assay) PMID:37787768
- bst1: bst1delta (deletion, cell growth assay) PMID:37787768
- mrpl1: mrpl1delta (deletion, cell growth assay) PMID:34984977; mrpl1delta (deletion, cell viability assay) PMID:34984977; mrpl1delta (deletion, cell growth assay) PMID:23861937; 1 more
- fim1: fim1delta (deletion, cell growth assay) PMID:37787768
- etr1: etr1delta (deletion, cell growth assay) PMID:37787768
- rps002: rps002delta (deletion, cell growth assay) PMID:37787768
- his2: his2delta (deletion, cell growth assay) PMID:37787768
- bro1: bro1delta (deletion, cell growth assay) PMID:37787768
- hse1: hse1delta (deletion, cell growth assay) PMID:37787768
- dph5: dph5delta (deletion, cell growth assay) PMID:37787768
- dip1: dip1delta (deletion, cell growth assay) PMID:37787768
- coq11: coq11delta (deletion, cell growth assay) PMID:37787768
- SPOM_SPNCRNA.87: SPNCRNA.87delta (deletion, cell growth assay) PMID:34984977
- uri1: uri1delta (deletion, cell growth assay) PMID:37787768; uri1delta (deletion, cell growth assay) PMID:23861937
- pdc2: pdc2delta (deletion, cell growth assay) PMID:37787768
- ura2 (dihydroorotase Ura2): ura2delta (deletion, cell growth assay) PMID:37787768
- php3: php3delta (deletion, cell growth assay) PMID:37787768
- rps2802: rps2802delta (deletion, cell growth assay) PMID:37787768
- rpn10: rpn10delta (deletion, cell growth assay) PMID:37787768
- SPOM_SPAC56F8.12: SPAC56F8.12delta (deletion, cell growth assay) PMID:23861937
- nht1: nht1delta (deletion, cell growth assay) PMID:23861937
- eme1: eme1delta (deletion, cell growth assay) PMID:37787768
- rpl3202: rpl3202delta (deletion, cell growth assay) PMID:34984977; rpl3202delta (deletion, cell viability assay) PMID:34984977; rpl3202delta (deletion, cell growth assay) PMID:37787768
- vps901: vps901delta (deletion, cell growth assay) PMID:37787768; vps901delta (deletion, cell growth assay) PMID:23861937
- pmr1: pmr1delta (deletion, cell growth assay) PMID:37787768
- rpl3801: rpl3801delta (deletion, cell growth assay) PMID:37787768
- rps1502: rps1502delta (deletion, cell growth assay) PMID:34984977; rps1502delta (deletion, cell viability assay) PMID:34984977; rps1502delta (deletion, cell growth assay) PMID:37787768
- for3: for3delta (deletion, cell growth assay) PMID:37787768; for3delta (deletion, cell growth assay) PMID:23861937
- ctf1: ctf1delta (deletion, cell growth assay) PMID:37787768
- rrp17: rrp17delta (deletion, cell growth assay) PMID:37787768
- rud3: rud3delta (deletion, cell growth assay) PMID:37787768; rud3delta (deletion, cell growth assay) PMID:23861937
- wis1: wis1delta (deletion, cell growth assay) PMID:34984977; wis1delta (deletion, cell viability assay) PMID:34984977
- ada2: ada2delta (deletion, cell growth assay) PMID:37787768
- arg12: arg12delta (deletion, cell growth assay) PMID:37787768
- tif310: tif310delta (deletion, cell growth assay) PMID:34984977; tif310delta (deletion, cell viability assay) PMID:34984977
- trx1: trx1delta (deletion, cell growth assay) PMID:37787768
- rhp41: rhp41delta (deletion, cell growth assay) PMID:37787768
- sip1: sip1delta (deletion, cell growth assay) PMID:37787768
- SPOM_SPAC27E2.12: SPAC27E2.12delta (deletion, cell growth assay) PMID:37787768
- rpl2102: rpl2102delta (deletion, cell growth assay) PMID:37787768; rpl2102delta (deletion, cell growth assay) PMID:23861937
- ebp1: ebp1delta (deletion, cell growth assay) PMID:23861937
- png2: png2delta (deletion, cell growth assay) PMID:37787768
- ptc2: ptc2delta (deletion, cell growth assay) PMID:37787768
- vtc4: vtc4delta (deletion, cell growth assay) PMID:37787768
- sol1: sol1delta (deletion, cell growth assay) PMID:23861937
- pds5: pds5delta (deletion, cell growth assay) PMID:37787768
- sce3: sce3delta (deletion, cell viability assay) PMID:34984977
- duf89: duf89delta (deletion, cell growth assay) PMID:37787768
- rsa3 (ribosome assembly protein Rsa3): rsa3delta (deletion, cell growth assay) PMID:37787768
- SPOM_SPAP27G11.12: hid3delta (deletion, cell growth assay) PMID:34984977
- rip1: rip1delta (deletion, cell growth assay) PMID:23861937
- elp3: elp3delta (deletion, cell viability assay) PMID:34984977
- mgr2: mgr2delta (deletion, cell growth assay) PMID:37787768
- rpl501: rpl501delta (deletion, cell growth assay) PMID:37787768
- ngg1: ngg1delta (deletion, cell growth assay) PMID:37787768
- vps5: vps5delta (deletion, cell growth assay) PMID:23861937
- ubc12: ubc12delta (deletion, cell growth assay) PMID:37787768
- cps3 (zinc finger protein Cps3): cps3delta (deletion, cell growth assay) PMID:34984977
- dop1: dop1delta (deletion, cell growth assay) PMID:37787768
- rps2401: rps2401delta (deletion, cell growth assay) PMID:37787768
- rec14: rec14delta (deletion, cell growth assay) PMID:37787768
- ght5: ght5delta (deletion, cell growth assay) PMID:37787768
- ogm4: ogm4delta (deletion, cell growth assay) PMID:37787768
- moe1: moe1delta (deletion, cell growth assay) PMID:34984977; moe1delta (deletion, cell viability assay) PMID:34984977
